Organism: Saccharomyces cerevisiae S288C
Source: Gene Ontology annotations
Aspect: cellular component
Evidence codes: IPI physical interaction

Genes annotated directly (1):
- HPA2: part of, IPI PMID:10600387

GO term: Hpa2 acetyltransferase complex
A tetrameric protein complex capable of acetyltransferase activity. It can catalyze the transfer of an acetyl group from acetyl-CoA to an acceptor residue on histone H-3, histone H-4, or on polyamines. The complex is also capable of acetylating certain small basic proteins. The two Hpa2 dimers that make up the tetramer are held together by interactions between the bound acetyl-CoA molecules.
Identifier: GO:1990331
Parent terms: is a H3 histone acetyltransferase complex; is a H4 histone acetyltransferase complex
